Gene list: Cells - Cultured Fibroblasts Female 30-39
Species: Homo sapiens
Database: Enrichr library GTEx Tissues V8 2023
Set type: genes expressed above or below average in a tissue or tissue sample
Resource: https://gtexportal.org/home/

Up-regulated or higher (100):
- DKK1 (dickkopf Wnt signaling pathway inhibitor 1)
- PSG9 (pregnancy specific beta-1-glycoprotein 9)
- PCDHGB4 (protocadherin gamma subfamily B, 4)
- ECT2 (epithelial cell transforming 2)
- PCDHGA12 (protocadherin gamma subfamily A, 12)
- FBN2 (fibrillin 2)
- TRNP1 (TMF1 regulated nuclear protein 1)
- RCN1 (reticulocalbin 1)
- CDK15 (cyclin dependent kinase 15)
- DEPDC1 (DEP domain containing 1)
- HS3ST3B1 (heparan sulfate-glucosamine 3-sulfotransferase 3B1)
- PTX3 (pentraxin 3)
- FKBP10 (FKBP prolyl isomerase 10)
- PRR11 (proline rich 11)
- PCDHGA11 (protocadherin gamma subfamily A, 11)
- VGLL3 (vestigial like family member 3)
- WNT5A (Wnt family member 5A)
- ARSJ (arylsulfatase family member J)
- PCOLCE (procollagen C-endopeptidase enhancer)
- FAP (fibroblast activation protein alpha)
- LOXL2 (lysyl oxidase like 2)
- IQGAP3 (IQ motif containing GTPase activating protein 3)
- SPC24 (SPC24 component of NDC80 kinetochore complex)
- GPX8 (glutathione peroxidase 8 (putative))
- MSTN (myostatin)
- PTGER2 (prostaglandin E receptor 2)
- ADAMTS6 (ADAM metallopeptidase with thrombospondin type 1 motif 6)
- YIPF5 (Yip1 domain family member 5)
- MME (membrane metalloendopeptidase)
- KDELR3 (KDEL endoplasmic reticulum protein retention receptor 3)
- GCNT1 (glucosaminyl (N-acetyl) transferase 1)
- PAPPA (pappalysin 1)
- NT5E (5'-nucleotidase ecto)
- PDIA6 (protein disulfide isomerase family A member 6)
- PRSS12 (serine protease 12)
- CD109 (CD109 molecule)
- NECTIN3 (nectin cell adhesion molecule 3)
- CUL4B (cullin 4B)
- COL1A1 (collagen type I alpha 1 chain)
- DCBLD2 (discoidin, CUB and LCCL domain containing 2)
- FBN1 (fibrillin 1)
- PLOD1 (procollagen-lysine,2-oxoglutarate 5-dioxygenase 1)
- KIF4A (kinesin family member 4A)
- LMAN1 (lectin, mannose binding 1)
- TXNRD1 (thioredoxin reductase 1)
- ALDH1L2 (aldehyde dehydrogenase 1 family member L2)
- UGGT1 (UDP-glucose glycoprotein glucosyltransferase 1)
- COL5A2 (collagen type V alpha 2 chain)
- DCBLD1 (discoidin, CUB and LCCL domain containing 1)
- TWIST1 (twist family bHLH transcription factor 1)
- TRAM2 (translocation associated membrane protein 2)
- TOP2A (DNA topoisomerase II alpha)
- PSG5 (pregnancy specific beta-1-glycoprotein 5)
- TRPA1 (transient receptor potential cation channel subfamily A member 1)
- IGF2BP2 (insulin like growth factor 2 mRNA binding protein 2)
- ANXA2 (annexin A2)
- CLEC11A (C-type lectin domain containing 11A)
- PSG1 (pregnancy specific beta-1-glycoprotein 1)
- LOX (lysyl oxidase)
- HMGA2 (high mobility group AT-hook 2)
- CALU (calumenin)
- TWIST2 (twist family bHLH transcription factor 2)
- STEAP1 (STEAP family member 1)
- P4HA2 (prolyl 4-hydroxylase subunit alpha 2)
- HERC4 (HECT and RLD domain containing E3 ubiquitin protein ligase 4)
- LGALS1 (galectin 1)
- TGFBI (transforming growth factor beta induced)
- CCNB1 (cyclin B1)
- COL6A3 (collagen type VI alpha 3 chain)
- CENPE (centromere protein E)
- TK1 (thymidine kinase 1)
- FN1 (fibronectin 1)
- SEC22B (SEC22 homolog B, vesicle trafficking protein)
- CKAP4 (cytoskeleton associated protein 4)
- ADAM9 (ADAM metallopeptidase domain 9)
- KIF23 (kinesin family member 23)
- HS3ST3A1 (heparan sulfate-glucosamine 3-sulfotransferase 3A1)
- CALR (calreticulin)
- CCBE1 (collagen and calcium binding EGF domains 1)
- COL1A2 (collagen type I alpha 2 chain)
- EMC1 (ER membrane protein complex subunit 1)
- STT3A (STT3 oligosaccharyltransferase complex catalytic subunit A)
- IKBIP (IKBKB interacting protein)
- CCDC80 (coiled-coil domain containing 80)
- RCN3 (reticulocalbin 3)
- CHML (CHM like Rab escort protein)
- IGF2BP3 (insulin like growth factor 2 mRNA binding protein 3)
- ASPM (assembly factor for spindle microtubules)
- OPN3 (opsin 3)
- CENPF (centromere protein F)
- PLOD2 (procollagen-lysine,2-oxoglutarate 5-dioxygenase 2)
- PSG2 (pregnancy specific beta-1-glycoprotein 2)
- SPOCD1 (SPOC domain containing 1)
- GANAB (glucosidase II alpha subunit)
- KIF20A (kinesin family member 20A)
- ULBP3 (UL16 binding protein 3)
- NID2 (nidogen 2)
- STEAP1B (STEAP family member 1B)
- HIF1A (hypoxia inducible factor 1 subunit alpha)
- PSG4 (pregnancy specific beta-1-glycoprotein 4)
